GO term: choline dehydrogenase activity
Species: Homo sapiens
Database: Gene Ontology annotations
Description: Catalysis of the reaction: A + choline = AH(2) + betaine aldehyde.
Identifier: GO:0008812
Parent terms: is a oxidoreductase activity, acting on CH-OH group of donors
Aspect: molecular function
Evidence codes: IBA biological aspect of ancestor; IEA electronic annotation; TAS traceable author statement

Genes annotated directly (1):
- CHDH (choline dehydrogenase): enables, TAS; IEA; IBA
